Gene list: Von Hippel-Lindau syndrome
Species: Homo sapiens
Database: Enrichr library Rare Diseases GeneRIF ARCHS4 Predictions
Set type: genes associated with a disease
Resource: https://www.ncbi.nlm.nih.gov/gene/about-generif

Genes (200):
LMNB2, ZNF865, SLC12A4, RRBP1, GPR107, RAB1B, ERGIC1, PES1, RAVER1, HNRNPL, KIAA2013, SZRD1, YKT6, SLC16A3, MYO1C, IRAK1, MGAT4B, DHX37, NOP9, PACSIN2, TRAF7, AKT1S1, CERS2, CALR, SURF4,
FLII, EIF3B, PXN, FLNB, ZDHHC5, CENPB, INTS1, TPD52L2, TFE3, SLC4A2, PDIA3, TGOLN2, HDLBP, TMED9, PTPA, CPSF7, DIAPH1, CNOT12, PKM, HNRNPUL1, SND1, PNPLA6, CHPF2, IGF2R, SUPT6H,
UPF1, HDGF, BCL9L, PRKCSH, ACIN1, DLST, SEC16A, RAB35, PTBP1, VCP, NDST1, UBTF, TMEM63B, PCNX3, LASP1, CMTR1, PRPF19, KDM5C, ABL1, EIF4G1, NOMO1, ESYT1, UBE2Z, PPP6R1, HIRA,
PHRF1, SCAF1, HYOU1, ANKRD52, HUWE1, LONP1, ABCC1, UBE3C, NIBAN2, DCAF15, FBRS, PDIA4, CAPNS1, NOMO2, APLP2, SLC38A10, MYH9, SDF4, GCN1, PBX2, XAB2, NDOR1, FURIN, SENP3, NACC1,
TBC1D9B, MINK1, RAB5C, FLNA, MAPKAPK2, INPPL1, PLCB3, KHSRP, TMEM214, RAD23B, SEC61A1, INF2, BAG6, GATAD2A, WDR1, CNOT3, MYBBP1A, ACTN1, PRPF8, INCENP, PTPN23, SHC1, BSG, TLN1, LRRC59,
CCAR2, ATXN7L3, NUCB1, KHNYN, SART1, PLXNB2, PVR, POM121, HCFC1, LAMP1, NFE2L1, KLF16, CLUH, U2AF2, ERF, NCLN, PRRC2A, TRAPPC10, NPLOC4, CLPTM1, TPM4, SBNO2, CAPN1, MOGS, ANAPC2,
CARM1, STRN4, NELFB, VARS1, ATXN2L, GTF3C1, CHERP, TMBIM1, BLTP2, SMG5, TM9SF4, GALNT2, HNRNPUL2-BSCL2, DHX38, PIEZO1, SMPD4, GNB2, TAOK2, SEPTIN9, ZC3H7B, AKT1, ISY1-RAB43, DNM2, LMNA, ACTN4,
LRP10, SLC39A7, SKIC2, REXO1, RPN1, P4HB, TKT, PSMD3, NCOR2, TRIM28, TRIM25, SEC24C, GANAB, MLEC, EIF4H, MGAT1, AP3D1, FAM120A, RPS6KA4, UBR4, NAGLU, SRCAP, POFUT1, APH1A, CCDC71
